Set: aif
Species: Homo sapiens
Database: Harmonizome dataset GeneRIF Biological Term Annotations
Set type: biological term
Association: gene-biological term associations from literature-supported statements describing functions of genes
Measurement: association by literature curation

Genes (37):
AIFM1 AIFM2 AIFM3 AKT1 BAG6 BAK1 BAX CAPN1 CASP3 CASP7 CD44 CNGA3 CTSD DFFB EGLN2 EIF3G ENDOG ERVW-1 FAM162A GPX4 HSPA1A IFNG IFT57 NCOA3 PARP1
PPIA PRF1 PTRH2 STUB1 SUPV3L1 TGM2 TNFSF12 TP53 TP63 UBASH3A USP2 XIAP
